DAZ2 (Homo sapiens): relations recorded in MSigDB transcription factor motif sets

DAZ2 has its expression controlled by HSF1; HSF2.